Organism: Homo sapiens
Source: DisGeNET, all sources
Class: Disease or Syndrome

Score below 0.1, mostly text-mined (6):
- GGT1 (gamma-glutamyltransferase 1)
- TREH (trehalase)
- GGTLC5P (gamma-glutamyltransferase light chain 5 pseudogene)
- GGTLC3 (gamma-glutamyltransferase light chain family member 3)
- GGT2P (gamma-glutamyltransferase 2, pseudogene)
- GGTLC4P (gamma-glutamyltransferase light chain 4 pseudogene)

Disease: RADIAL-RENAL SYNDROME
UMLS: C1867396
